GO term: negative regulation of long-term synaptic depression
Species: Homo sapiens
Database: Gene Ontology annotations
Description: Any process that stops, prevents or reduces the frequency, rate or extent of long term synaptic depression.
Identifier: GO:1900453
Synonyms: down regulation of long term synaptic depression; down-regulation of long term synaptic depression; downregulation of long term synaptic depression
Parent terms: is a negative regulation of biological process; is a positive regulation of synaptic transmission; is a regulation of long-term synaptic depression
Regulates: negatively regulates long-term synaptic depression
Aspect: biological process
Evidence codes: IDA direct assay; IGI genetic interaction; ISS sequence or structural similarity

Genes annotated directly (2):
- AGER (advanced glycosylation end-product specific receptor): involved in, IGI with ComplexPortal:CPX-1134 (occurs in entorhinal cortex; occurs in microglial cell) PMID:20739563
- FMR1 (fragile X messenger ribonucleoprotein 1): involved in, ISS

Complexes and other annotated entities (1):
- Amyloid-beta protein 42 oligomeric complex: involved in, IDA (occurs in entorhinal cortex) PMID:20739563; IGI with AGER (occurs in entorhinal cortex; occurs in microglial cell) PMID:20739563
